phagocytic vesicle
Arabidopsis thaliana, Gene Ontology annotations

A membrane-bounded intracellular vesicle that arises from the ingestion of particulate material by phagocytosis.

Identifier: GO:0045335
Synonyms: phagosome
Parent terms: is a endocytic vesicle
Child terms with annotated genes: pexophagosome (1)
Aspect: cellular component
Evidence codes: IEA electronic annotation

Genes annotated directly (3):
- EXO70B1 (exocyst subunit exo70 family protein B1): located in, IEA
- EXO70B2 (exocyst subunit exo70 family protein B2): located in, IEA
- EXO70H1 (exocyst subunit exo70 family protein H1): located in, IEA

Further genes annotated to more specific terms (1):
- AT1G72100 (late embryogenesis abundant domain-containing protein / LEA domain-containing protein)
